kuru
Danio rerio, Alliance of Genome Resources disease annotations

A prion disease found exclusively among the Fore linguistic group natives of the highlands of NEW GUINEA. The illness is primarily restricted to adult females and children of both sexes. It is marked by the subacute onset of tremor and ataxia followed by motor weakness and incontinence. Death occurs within 3-6 months of disease onset. The condition is associated with ritual cannibalism, and has become rare since this practice has been discontinued. Pathologic features include a noninflammatory loss of neurons that is most prominent in the cerebellum, glial proliferation, and amyloid plaques. (From Adams et al., Principles of Neurology, 6th ed, p773)

Identifier: DOID:648
Synonyms: kuru encephalopathy
Parent terms: is a prion disease
Evidence codes: IEA electronic annotation

Associated genes (1):
- prnpa (prion protein a (Kanno blood group)): implicated via orthology, IEA based on PRNP (Hsa)
